Organism: Homo sapiens
Source: ChEA3 tissue library, lymphatic
Content: genes co-expressed with the factor in samples of this tissue

Co-expressed genes (300):
UPK3A, BNIP3P24, BMP3, SOWAHB, TRIM33, ZNF577, ZNF826P, CDS1, CTC-559E9.13, RPL7L1P2, SKIL, MAGEA8, ZNF486, ISM2, ZNF726, AC000041.8, CERS3, MBNL3, PEX13, RPL31P20, GRHL1, TDRD1, ZNF528, BNIP3P39, ZNF91,
CD24, ELF5, NEBL, ACER2, ZNF432, ZNF350, NIPAL1, PTPRR, FZD5, SECISBP2L, ZDHHC21, AL022344.2, THOC2, FXYD3, BNIP3P16, ACE2, AC008132.14, CRH, PLA2G2F, FAHD2P1, SLC39A2, SUDS3, PRLR, PSORS1C2, S100G,
GPR15LG, RP1-206D15.5, HAVCR1, FREM2, CTC-339O9.2, ZNF320, RP11-601H16.1, HOXA13, ANGPT4, DHRS2, KRT20, RP11-84C10.1, GUCA2A, CST6, LRRC19, AC091492.2, RP11-437B10.1, ZNF253, CTD-2269E23.3, RP11-30B1.1, PPM1H, DLGAP1, RP11-255H23.5, TMEM229A, CYCSP6,
CYP2J2, SOX14, TBL1XR1, RP11-100E13.3, ADGRF4, UPK1B, ELMOD2, ADAM10, TRMT6, RBBP8NL, TRIM60P18, CEPT1, CTB-167G5.6, ZNF737, RP11-138C24.2, SLC30A2, PSCA, CHIAP3, TUBB8P1, TOX3, SACK1B, PCDH10, ZNF610, ATG3P1, CCNYL2,
AP000705.6, SKP2, SCNN1G, AMOT, GPRIN2, EPM2AIP1, TBX3, TMEM45B, OTUD6B, NAA25, C1QTNF3, RP5-862P8.2, NECTIN4, ZNF248, CTD-2299E8.1, SP6, RP11-536C10.26, MFN1, RP11-42L13.3, POTEF, ESCO1, NPPB, MKRN2OS, RP11-22C11.1, CD46,
ZNF732, ASIC5, RP11-288C17.1, ACOX1, MAGEA5P, RP11-959I15.1, SELENOI, HCAR1, CYP4Z2P, THOC1, TASOR2, GPLD1, HYAL6P, RP11-56H7.2, DTD2, TOMM34, ZNF678, HMGCS2, MYCL, PBRM1, DBT, DENND4C, DNM1L, EVPL, ZNF619P1,
ZNF559-ZNF177, ABHD10, CDCA4P4, NOP56P2, OR7E91P, GDI2, VGLL1, ATOSA, ZNF138, GFPT1, SPINT1, OR8B5P, CIMAP3, HSPD1P6, RP3-377O6.2, PGBD2, PCDHGB1, AFF4, ZNG1A, UNC13C, SIKE1, CTD-2542C24.3, MEAF6, FERMT1, DCAF16,
FAM111A, CEACAMP5, SLC25A36, SH3YL1, CD2AP, OMA1, AP000705.8, SLC39A6, PATJ, PADI3, MCM8, NUFIP2, SLC60A2, RP11-1281K21.3, RP11-643A5.1, MAJIN, CHCHD3P2, NGLY1, ZDHHC23, ARMCX5, RP11-557C9.1, SLC39A10, RP11-480I12.2, PRPF39, IGFBP3,
MAN1A2, TUT7, SNRNP48, C7orf33, ZNF329, AC024067.1, NSUN7, CTD-2138O14.1, AXDND1, GRHL3, RP11-288C17.3, TPM3P9, C8orf44, GUF1, ATP6V0E1P1, NUDT19P5, ZC3H11A, NBPF22P, GTPBP10, ZSCAN23, NIPA2P2, TUFT1, AP1M2, IFT57, ZNF606,
NFYAP1, CTD-3199J23.6, MTND1P21, POTEI, MIA2, ZNF841, PPP3CA, CTD-2542C24.14, ZNF84, ZNF663P, CLDN4, RP11-241F15.10, TPD52, BDP1, UBA5, MAP7, AC074141.3, PACC1, RP11-184J23.2, RPL7P39, ATP6V1E2, OCLN, RNF223, TIGD2, CHML,
SGPP1, FAM8A4P, RP11-143H17.1, CTC-260E6.9, TRMT13, IREB2, ZNF695, ABCA11P, GS1-124K5.2, YOD1, AL138706.1, CDKL3, RP11-210N13.1, QTRT2, NET1, PDS5A, RPL5P16, NHLH2, ZNF880, SENP6, BNIP3P11, RP11-472F14.4, TMPRSS13, GPATCH2, SLC11A2,
CDC42EP3P1, PRPF40A, TRIT1, RPL12P20, CAPZA1, KRABD5, BNIP3P17, ZNF714, BNIP3P8, TMEM97, PPP6R3, ACSM3, CMTR2, ERBB3, BNIP3P10, PPM1K, TRAK1, SLC52A3, NF1P11, IFT80, GGCT, VSIG2, KRR1, ALG10B, ZMYM6

Transcription factor: ZNF682 (zinc finger protein 682)
